Organism: Danio rerio
Source: Gene Ontology annotations
Aspect: biological process
Evidence codes: ISS sequence or structural similarity

Genes annotated directly (2):
- smyd2b (SET and MYND domain containing 2b): involved in, ISS
- smyd2a (SET and MYND domain containing 2a): involved in, ISS

Further genes annotated to more specific terms (2):
yju2, eef1e1

GO term: regulation of DNA damage response, signal transduction by p53 class mediator
Any process that modulates the frequency, rate or extent of the cascade of processes induced by the cell cycle regulator phosphoprotein p53, or an equivalent protein, in response to the detection of DNA damage.
Identifier: GO:0043516
Synonyms: regulation of p53 induced by DNA damage response
Parent terms: is a regulation of cellular response to stress; is a regulation of signal transduction by p53 class mediator
Regulates: regulates DNA damage response, signal transduction by p53 class mediator
Child terms with annotated genes: positive regulation of DNA damage response, signal transduction by p53 class mediator (1); negative regulation of DNA damage response, signal transduction by p53 class mediator (1)
